# phospholipase inhibitor activity

Organism: Bos taurus
Source: Gene Ontology annotations
Aspect: molecular function
Evidence codes: IEA electronic annotation

Binds to and stops, prevents or reduces the activity of a phospholipase, an enzyme that catalyzes of the hydrolysis of a phospholipid.

Genes annotated directly: enables, IEA (5):
- ANGPTL3 (angiopoietin like 3)
- ANXA1 (annexin A1)
- ANXA2 (annexin A2)
- ANXA3 (annexin A3)
- PINLYP (phospholipase A2 inhibitor and LY6/PLAUR domain containing)

Identifier: GO:0004859
Parent terms: is a lipase inhibitor activity
Child terms with annotated genes: phospholipase A2 inhibitor activity (1)
